# metanephric glomerulus development

Organism: Rattus norvegicus
Source: Gene Ontology annotations
Aspect: biological process
Evidence codes: IEA electronic annotation; IEP expression pattern; ISO sequence orthology

The progression of the metanephric glomerulus over time from its initial formation until its mature state. The metanephric glomerulus is a capillary tuft which forms a close network with the visceral epithelium (podocytes) and the mesangium to form the filtration barrier and is surrounded by Bowman's capsule in nephrons of the mature vertebrate kidney, or metanephros.

Genes annotated directly (2):
- Lhx1 (LIM homeobox 1): involved in, IEP PMID:9496787
- Lgr4 (leucine-rich repeat-containing G protein-coupled receptor 4): involved in, IEA; ISO

Further genes annotated to more specific terms (9):
Aqp1, Cd34, Lamb2, Nphs2, Osr1, Pdgfb, Pdgfra, Pdgfrb, Tcf21

Identifier: GO:0072224
Synonyms: metanephric glomerular development
Parent terms: is a glomerulus development; part of metanephric nephron development
Child terms with annotated genes: metanephric glomerulus vasculature development (7); metanephric glomerular epithelium development (3); metanephric glomerular basement membrane development (1); metanephric glomerulus morphogenesis (3)
